Organism: Homo sapiens
Source: MSigDB 2026.2.Hs, GO biological process

Members (7):
- DCTPP1 (dCTP pyrophosphatase 1)
- DUT (deoxyuridine triphosphatase)
- ITPA (inosine triphosphatase)
- LINC03106 (long independently transcribed non-coding RNA 3106)
- NUDT15 (nudix hydrolase 15)
- NUDT16 (nudix hydrolase 16)
- SAMHD1 (SAM and HD domain containing deoxynucleoside triphosphate triphosphohydrolase 1)

Gene list: GOBP_DEOXYRIBONUCLEOSIDE_TRIPHOSPHATE_CATABOLIC_PROCESS
deoxyribonucleoside triphosphate catabolic process
Exact source: GO:0009204
